Organism: Mus musculus
Source: miEAA, GO Annotations indirect mature

microRNAs (303):
mmu-miR-7a-5p, mmu-miR-20a-5p, mmu-miR-3113-5p, mmu-miR-329-3p, mmu-miR-190a-5p, mmu-miR-5127, mmu-miR-130b-3p, mmu-miR-10a-5p, mmu-miR-467c-5p, mmu-miR-3097-3p, mmu-miR-328-3p, mmu-miR-466e-5p, mmu-miR-129-5p, mmu-miR-466e-3p, mmu-miR-222-3p, mmu-miR-671-5p, mmu-miR-466f, mmu-miR-467b-5p, mmu-miR-221-3p, mmu-let-7b-5p, mmu-miR-381-3p, mmu-miR-3473c, mmu-miR-669m-5p, mmu-miR-882, mmu-miR-137-3p,
mmu-miR-669m-3p, mmu-miR-205-5p, mmu-miR-759, mmu-miR-466a-5p, mmu-miR-290a-5p, mmu-miR-320-3p, mmu-miR-148a-3p, mmu-miR-1199-5p, mmu-miR-216a-5p, mmu-miR-7b-5p, mmu-miR-466p-3p, mmu-miR-466n-3p, mmu-miR-466d-5p, mmu-miR-208a-3p, mmu-miR-22-3p, mmu-miR-540-3p, mmu-miR-1912-3p, mmu-miR-466p-5p, mmu-let-7a-5p, mmu-miR-452-5p, mmu-miR-223-3p, mmu-miR-1898, mmu-miR-377-3p, mmu-miR-26b-5p, mmu-miR-105,
mmu-miR-15a-5p, mmu-miR-467e-5p, mmu-miR-343, mmu-miR-34a-5p, mmu-miR-297b-5p, mmu-miR-34b-5p, mmu-miR-143-5p, mmu-miR-491-5p, mmu-miR-24-3p, mmu-miR-344e-3p, mmu-miR-1904, mmu-let-7i-5p, mmu-miR-503-5p, mmu-miR-539-5p, mmu-miR-3965, mmu-miR-3106-5p, mmu-miR-449b, mmu-miR-546, mmu-miR-665-3p, mmu-miR-1264-3p, mmu-miR-467d-5p, mmu-let-7d-5p, mmu-miR-466i-3p, mmu-miR-106b-5p, mmu-miR-206-3p,
mmu-miR-467a-5p, mmu-miR-3072-3p, mmu-miR-16-5p, mmu-miR-509-5p, mmu-miR-3105-3p, mmu-miR-3100-3p, mmu-miR-155-5p, mmu-let-7f-5p, mmu-miR-1897-5p, mmu-miR-5101, mmu-miR-486a-5p, mmu-miR-139-5p, mmu-miR-532-5p, mmu-miR-425-5p, mmu-miR-23a-3p, mmu-miR-3065-5p, mmu-miR-466n-5p, mmu-miR-466l-3p, mmu-miR-1981-5p, mmu-miR-30a-5p, mmu-miR-804, mmu-miR-335-3p, mmu-miR-19b-3p, mmu-miR-374b-5p, mmu-miR-883a-5p,
mmu-miR-5135, mmu-miR-5125, mmu-miR-669f-3p, mmu-miR-466j, mmu-miR-582-3p, mmu-miR-466m-5p, mmu-miR-31-5p, mmu-miR-339-5p, mmu-miR-30c-5p, mmu-let-7e-5p, mmu-miR-3071-5p, mmu-miR-202-3p, mmu-miR-1961, mmu-miR-466q, mmu-miR-466f-5p, mmu-miR-21a-5p, mmu-miR-466i-5p, mmu-miR-489-3p, mmu-miR-351-5p, mmu-miR-3473a, mmu-miR-138-5p, mmu-miR-539-3p, mmu-miR-124-5p, mmu-miR-34c-5p, mmu-miR-466m-3p,
mmu-miR-342-3p, mmu-miR-3087-3p, mmu-miR-200a-3p, mmu-miR-291b-3p, mmu-miR-5116, mmu-miR-3082-5p, mmu-miR-3094-5p, mmu-miR-204-5p, mmu-miR-291a-3p, mmu-miR-5110, mmu-miR-325-3p, mmu-miR-122-5p, mmu-miR-144-3p, mmu-miR-449c-5p, mmu-miR-568, mmu-miR-5113, mmu-miR-149-5p, mmu-miR-134-5p, mmu-miR-451a, mmu-miR-376b-3p, mmu-miR-10b-5p, mmu-miR-615-5p, mmu-miR-466d-3p, mmu-miR-324-3p, mmu-miR-467f,
mmu-miR-295-3p, mmu-miR-200c-3p, mmu-miR-181c-5p, mmu-miR-327, mmu-miR-5119, mmu-miR-214-3p, mmu-miR-466a-3p, mmu-miR-505-5p, mmu-miR-362-5p, mmu-miR-466l-5p, mmu-miR-150-5p, mmu-miR-466k, mmu-miR-499-5p, mmu-miR-124-3p, mmu-miR-301a-3p, mmu-miR-297a-5p, mmu-miR-467h, mmu-miR-5106, mmu-miR-337-3p, mmu-miR-468-3p, mmu-miR-466g, mmu-miR-743a-3p, mmu-miR-687, mmu-miR-1946b, mmu-miR-302a-3p,
mmu-miR-301b-3p, mmu-miR-1b-5p, mmu-miR-3089-5p, mmu-miR-590-5p, mmu-miR-292a-5p, mmu-miR-200b-3p, mmu-miR-340-5p, mmu-miR-210-3p, mmu-miR-20b-5p, mmu-miR-1192, mmu-miR-297c-5p, mmu-miR-410-3p, mmu-miR-466o-3p, mmu-miR-3098-3p, mmu-miR-1896, mmu-miR-494-3p, mmu-miR-692, mmu-miR-185-5p, mmu-miR-29b-3p, mmu-miR-3099-3p, mmu-miR-541-5p, mmu-miR-466c-3p, mmu-miR-29c-3p, mmu-miR-30e-5p, mmu-miR-497a-5p,
mmu-miR-3090-3p, mmu-miR-3473b, mmu-miR-188-3p, mmu-miR-27b-3p, mmu-miR-9-5p, mmu-miR-878-3p, mmu-miR-365-3p, mmu-miR-3083-5p, mmu-miR-3105-5p, mmu-miR-3062-5p, mmu-miR-3064-3p, mmu-miR-1960, mmu-miR-152-3p, mmu-miR-181d-5p, mmu-miR-19a-3p, mmu-miR-302d-3p, mmu-miR-130a-3p, mmu-miR-129-1-3p, mmu-miR-449a-5p, mmu-miR-3470b, mmu-miR-669c-3p, mmu-let-7g-5p, mmu-miR-542-3p, mmu-miR-181a-5p, mmu-miR-3079-5p,
mmu-miR-1195, mmu-miR-18a-5p, mmu-miR-743b-3p, mmu-miR-145a-5p, mmu-miR-495-3p, mmu-miR-3112-5p, mmu-miR-3057-3p, mmu-miR-5126, mmu-miR-3076-3p, mmu-miR-208b-3p, mmu-miR-741-3p, mmu-miR-466h-5p, mmu-miR-93-5p, mmu-miR-3475-3p, mmu-miR-3085-3p, mmu-miR-3064-5p, mmu-miR-369-3p, mmu-miR-142a-3p, mmu-miR-195a-5p, mmu-miR-23a-5p, mmu-miR-363-5p, mmu-miR-532-3p, mmu-miR-5108, mmu-miR-129-2-3p, mmu-miR-467g,
mmu-miR-672-3p, mmu-miR-466f-3p, mmu-miR-133a-3p, mmu-miR-1187, mmu-miR-27a-3p, mmu-miR-429-3p, mmu-miR-217-5p, mmu-miR-706, mmu-miR-125a-5p, mmu-miR-375-3p, mmu-miR-26a-5p, mmu-miR-709, mmu-miR-1946a, mmu-miR-17-5p, mmu-miR-758-3p, mmu-miR-881-3p, mmu-miR-5098, mmu-miR-466b-3p, mmu-miR-543-3p, mmu-miR-1902, mmu-miR-298-5p, mmu-miR-1897-3p, mmu-miR-1943-5p, mmu-miR-23b-3p, mmu-miR-511-5p,
mmu-miR-717, mmu-let-7c-5p, mmu-miR-29b-2-5p, mmu-miR-128-3p, mmu-miR-5133, mmu-miR-679-5p, mmu-miR-181b-5p, mmu-miR-547-3p, mmu-miR-297b-3p, mmu-miR-294-3p, mmu-miR-362-3p, mmu-miR-106a-5p, mmu-miR-690, mmu-miR-335-5p, mmu-miR-1971, mmu-miR-3110-5p, mmu-miR-344d-3p, mmu-miR-302b-3p, mmu-miR-136-5p, mmu-miR-1894-5p, mmu-miR-3073a-5p, mmu-miR-675-3p, mmu-miR-696, mmu-miR-1a-3p, mmu-miR-5114,
mmu-miR-98-5p, mmu-miR-125b-5p, mmu-miR-704

microRNA set: regulation of cell cycle (GO:0051726)
